Organism: Homo sapiens
Source: miEAA, miRTarBase mature

microRNAs (3):
- hsa-miR-183-5p
- hsa-miR-34a-5p
- hsa-miR-7-5p

microRNA set: DTYMK
